Relations of Homo sapiens ROBO1 in curated interaction databases, through Pathway Commons

ROBO1 interacts with ABL1 (BIND/HPRD) [PMID 10892742]; ARF6 (BioGRID) [PMID 34079125]; ARHGAP4 (IntAct/DIP) [PMID 26365803]; ARL14 (BioGRID) [PMID 35844135]; ARL4C (BioGRID) [PMID 35844135]; ARPP19 (BioGRID) [PMID 26344197]; ATG16L1 (BioGRID) [PMID 37689310]; B3GAT1 (BioGRID) [PMID 34079125]; BRK1 (IntAct) [PMID 24439376]; C11orf52 (BioGRID) [PMID 34079125]; CAV1 (BioGRID) [PMID 34079125]; CD81 (IntAct) [PMID 32900848]; CD9 (IntAct) [PMID 26686862]; CDC42 (BioGRID) [PMID 31871319]; CDK2 (IntAct/BioGRID) [PMID 26496610]; CFTR (IntAct) [PMID 36012204]; CLEC4A (BioGRID) [PMID 33961781]; CMKLR1 (BioGRID) [PMID 33961781]; CTDSPL (IntAct/BioGRID) [PMID 27880917]; CTLA4 (BioGRID) [PMID 33961781]; DNAJC5 (BioGRID) [PMID 33957083]; DSCAM (IntAct) [PMID 35914814]; EBAG9 (BioGRID) [PMID 34079125]; EGLN3 (BioGRID) [PMID 26972000]; FBXO2 (BioGRID) [PMID 33961781].
ROBO1 interacts with FDXR (BioGRID) [PMID 35831314]; FGFR4 (IntAct/BioGRID) [PMID 35384245]; GDPD5 (IntAct/BioGRID) [PMID 28514442, 33961781]; GJA1 (BioGRID) [PMID 34079125]; GJD3 (BioGRID) [PMID 34079125]; GSK3A (BioGRID) [PMID 36779422]; GSK3B (BioGRID) [PMID 36779422]; HMGA1 (IntAct/BioGRID) [PMID 30021884]; HRAS (IntAct/BioGRID) [PMID 30194290]; IL31 (BioGRID) [PMID 33961781]; KCNE3 (BioGRID) [PMID 33961781]; KCNJ2 (IntAct) [PMID 32541000]; KCNK3 (IntAct) [PMID 36012204]; KRAS (IntAct/BioGRID) [PMID 30194290, 34079125]; LAMTOR1 (BioGRID) [PMID 34079125]; LYN (BioGRID) [PMID 34079125]; MAGEB6 (BioGRID) [PMID 32296183]; MAP2K3 (IntAct/BioGRID) [PMID 32707033]; MAPK12 (BioGRID) [PMID 22939629]; MAPK14 (IntAct/BioGRID) [PMID 20936779]; MAPT (IntAct) [PMID 35063084]; MARCKS (BioGRID) [PMID 34079125]; MBP (BioGRID) [PMID 22968126]; MKRN2 (BioGRID) [PMID 32460013]; MOB1A (BioGRID) [PMID 37536630].
ROBO1 interacts with MOB1B (BioGRID) [PMID 37536630]; MOB2 (BioGRID) [PMID 37536630]; MOB3C (BioGRID) [PMID 37536630]; MPL (BioGRID) [PMID 33961781]; NRAS (IntAct/BioGRID) [PMID 30194290]; OCLN (BioGRID) [PMID 34079125]; PARD6B (IntAct/BioGRID) [PMID 26496610]; PELI2 (BioGRID) [PMID 34674267]; PHLPP1 (BioGRID) [PMID 33397691]; PRSS21 (BioGRID) [PMID 33961781]; RAB11A (BioGRID) [PMID 34079125]; RAB35 (BioGRID) [PMID 34079125]; RAB5A (BioGRID) [PMID 34079125]; RAC1 (BioGRID) [PMID 31871319]; RHOA (BioGRID) [PMID 31871319]; RHOB (BioGRID) [PMID 31871319, 34079125]; RHOC (BioGRID) [PMID 31871319]; RHOH (BioGRID) [PMID 31871319]; RHOJ (BioGRID) [PMID 31871319]; RHOQ (BioGRID) [PMID 31871319]; RHOU (BioGRID) [PMID 31871319]; RHOV (BioGRID) [PMID 31871319]; RND1 (BioGRID) [PMID 31871319]; RND2 (BioGRID) [PMID 31871319]; RND3 (BioGRID) [PMID 31871319].
ROBO1 interacts with ROBO2 (IntAct/HPRD) [PMID 12504588]; ROBO4 (IntAct) [PMID 18948384]; SAR1B (BioGRID) [PMID 35844135]; SH2D1B (BioGRID) [PMID 33961781]; SLIT1 (HPRD) [PMID 10433822]; SLIT2 (IntAct/DIP/HPRD) [PMID 10102268, 17848514]; SQSTM1 (BioGRID) [PMID 30581152]; SRGAP1 (IntAct/BioGRID/HPRD) [PMID 11672528, 32203420]; SRGAP2 (IntAct/DIP/HPRD) [PMID 11672528, 26365803]; SRGAP3 (IntAct/BioGRID) [PMID 32203420]; STX4 (BioGRID) [PMID 34079125]; STX6 (BioGRID) [PMID 34079125]; STX7 (BioGRID) [PMID 34079125]; TGOLN2 (BioGRID) [PMID 35696571]; TOLLIP (BioGRID) [PMID 33545068]; TRIM25 (BioGRID) [PMID 29117863]; TRIM67 (BioGRID) [PMID 36215168]; TUBB3 (BioGRID/HPRD) [PMID 16169070]; TUBB4A (IntAct) [PMID 16169070]; UNG (BioGRID) [PMID 35831314]; USP33 (IntAct/DIP/BioGRID) [PMID 19684588, 19706539, 29533940, 30896071]; VIRMA (BioGRID) [PMID 29507755]; ZFPL1 (BioGRID) [PMID 34079125]; ZRANB1 (BioGRID) [PMID 35944360].